Disease: combined oxidative phosphorylation deficiency 45
Species: Homo sapiens
Database: Rat Genome Database disease ontology annotations
Description: A combined oxidative phosphorylation deficiency that has material basis in homozygous or compound heterozygous mutation in the MRPL12 gene on chromosome 17q25.3.
Identifier: DOID:0112113
Synonyms: COXPD45; MRPL12-RELATED CONDITION
Parent terms: is a autosomal recessive disease; is a combined oxidative phosphorylation deficiency
Evidence codes: IAGP association of genotype and phenotype

Genes annotated directly (1):
- MRPL12 (mitochondrial ribosomal protein L12): IAGP from ClinVar; IAGP from OMIM
